GO term: negative regulation of heart looping
Species: Gallus gallus
Database: Gene Ontology annotations
Description: Any process that stops, prevents or reduces the frequency, rate or extent of heart looping.
Identifier: GO:1901208
Synonyms: down regulation of cardiac looping; down regulation of heart looping; down-regulation of cardiac looping; down-regulation of heart looping; downregulation of cardiac looping; downregulation of heart looping
Parent terms: is a regulation of heart looping; is a negative regulation of morphogenesis of an epithelium
Regulates: negatively regulates heart looping
Aspect: biological process
Evidence codes: IEA electronic annotation

Genes annotated directly (1):
- TBX2 (T-box transcription factor 2): involved in, IEA
